# MHC class II deficiency

Organism: Mus musculus
Source: Alliance of Genome Resources disease annotations
Evidence codes: IEA electronic annotation; TAS traceable author statement

A severe combined immunodeficiency that is characterized by deficiency of MHC class II molecules that causes lack of immune protection against bacteria, viruses, and fungi and thus causes early death in childhood, and has material basis in autosomal recessive inheritance of mutation in the CIITA, RFX5, RFXANK, and RFXAP genes.

Associated genes (4):
- Rfx5 (regulatory factor X, 5 (influences HLA class II expression)): implicated via orthology, IEA based on RFX5 (Hsa)
- Rfxank (regulatory factor X-associated ankyrin-containing protein): implicated via orthology, IEA based on RFXANK (Hsa)
- Rfxap (regulatory factor X-associated protein): implicated via orthology, IEA based on RFXAP (Hsa)
- Ciita (class II transactivator): implicated, TAS (Ciita<tm2Wrth>) PMID:15322541; TAS (Ciita<tm1Ccum>) PMID:8624807 | implicated via orthology, IEA based on CIITA (Hsa)

Identifier: DOID:5812
Synonyms: BLS
Parent terms: is a severe combined immunodeficiency
